Organism: Schizosaccharomyces pombe
Source: Gene Ontology annotations
Aspect: biological process
Evidence codes: IBA biological aspect of ancestor; ISO sequence orthology

Genes annotated directly (2):
- mrd1 (RNA-binding protein Mrd1): involved in, ISO
- esf2 (U3 snoRNP-associated protein Esf2): involved in, IBA

GO term: small-subunit processome assembly
The aggregation, arrangement and bonding together of proteins and RNA molecules to form a small-subunit processome.
Identifier: GO:0034462
Synonyms: small subunit processome assembly; SSU processome assembly
Parent terms: is a protein-RNA complex assembly; part of cytosolic small ribosomal subunit assembly
